Transcription factor: ZNF20 (zinc finger protein 20)
Species: Homo sapiens
Database: ChEA3 tissue library, hematopoietic
Content: genes co-expressed with the factor in samples of this tissue

Co-expressed genes (300):
FGFR3P1, OR5H15, CYP2C60P, ZNF70P1, MTATP6P23, RP11-451F20.1, RP11-747H12.4, RP11-864G5.8, OR4A48P, HMGB3P13, CCNQP2, SSU72P6, HIGD1C, SPRR3, ZNF771, SULT1C2, RPL27P12, AP006285.1, AP006285.2, KLHL27, SRARP, FREM3, RPL29P25, CEP43, RP11-445J14.1,
SPP2, SANBR, ZNF556, SYT12, ZFP42, MSANTD1, SYTL2, SLC26A8, IGHVII-30-43, KIF6, USP17L13, KRT18P23, FER1L5, RP11-536C10.3, ARHGAP28, RP11-310N16.1, STAP2, IZUMO1, RP11-158C21.3, FBXO44, PDE6A, TMC4, APBA3, ZNF114, OR4Q1P,
PROSER3, TMEM212, KCNH6, SNRPCP13, ETFBKMT, DMKN, ITIH5, IFT22, TNFRSF9, SCNN1G, SLC35E3, ZBTB8A, LRRC57, ZNF554, RP11-256G5.1, VGLL2, ZNF641, GRIK2, TRIM73, SLC71A3P, ZC3H12B, SLC5A9, TET1P1, TMEM61, TMEM184A,
PSG8, ERBB2, CDKL5, LINC02898, TTC1, OTOP3, RP11-515E23.1, SULT1B1, MASP1, CABP4, CHST12, TRMT9B, RMDN1, FGF13, MIPOL1, RBM22P2, MIR9-1HG, ZNF486, PRDM15, C13orf42, SEPTIN12, TRIM60P15, HAMP, DENND2C, RP11-529A4.16,
USP9YP15, RP11-110F24.1, RP11-643N23.2, NR1I3, NUP58P1, IYD, PRKY, RP11-134C1.1, ZFR2, DEFB135, ADAM21P1, TATDN3, PSAT1P1, EFCAB11, SBSPON, RP11-98L5.5, TPD52L1, REG1CP, AP5S1, RYR3, AP005242.1, KCNE4, GPR157, IFNWP18, C12orf60,
SLC9A4, LCN15, TTC7B, RP11-10E6.1, PXMP4, C4orf36, FRK, C6orf132, AC005086.3, ZNF625, ZBTB8B, AC073143.1, RP11-382H24.2, DENND2A, CDC20B, USP9YP36, AP4S1, PPP5D1P, ADAM20P2, OR7A15P, CTD-2367A17.1, USHBP1, LLNLR-304A6.2, RP11-326K13.2, IFNA16,
RP11-15D14.1, RP11-500G9.1, GSDMA, SH2D3A, OR5T2, ODF2L, FAM228B, VN1R110P, RP11-325O24.2, RP11-217O12.1, RP11-511B23.4, RP11-196G18.1, RP11-160C18.5, OR14J1, GRXCR1, RP11-455G16.1, ADGRG2, OR6C76, EI24P1, SPATA31E2P, TNRC18P2, GNRHR2, PGBD4, TNRC18P3, DEFB134,
CEACAM20, RILPL1, VN1R46P, MYORG, CLEC3A, P3H1, MYO15A, FBXO48, CSPG4P12, KRT31, RP11-550A18.1, TSGA13, UNC80, RP11-153I24.5, GAPDHP54, CCR4, ARPIN, VTI1BP2, CFAP221, SSTR2, SHCBP1L, RPP14, TMEM191C, PCDHB9, BCAS3,
EFCAB3, AACS, INTU, ADAMTSL3, COLEC12, C1orf210, ATP8B5P, AL023806.1, RP11-286N22.8, RP11-93O14.1, PNLIPRP1, FBXO15, SLFN12L, MYOG, SLITRK2, RP4-701O16.5, OTOL1, PRMT8, FAM231A, ULBP3, RPS17P15, TACC2, SFTPB, SLC4A8, VGLL3,
AVIL, SLC26A11, PKD1L2, AC007326.9, ATP10B, ABCA9, SPIRE2, LINC03042, RP1-27O5.3, H2BC26, ARL11, RP11-111M22.2, MGAT4C, TMEM266, PLXDC1, SCN3B, ARF4P4, NOS1, STK3, SCRG1, AC156455.2, RP5-1063M23.3, ABAT, ZNF519, CYP4F8,
SAG, ROBO1, SLC1A6, CATSPERG, RPS6P23, ERVV-1, CTD-2311M21.2, GLOD5, TRBV12-5, NAA30, EMP2, ADAMTS4, OR7E41P, RP11-177B4.1, OR7E111P, PTGIR, MOBP, NAV3, TCTN1, NLRP2, SLC14A2, KCTD19, STPG1, ZNF471, CA5A,
ZFAT, CYB5R4, CACNA1A, PABPC1P13, KIFC3, SULT2B1, POMT2, NUBPL, SPATA9, AC087650.1, RP11-335F8.2, ZNF382, CCDC125, RARRES2P8, RP11-10O17.1, OR10R1P, TLCD2, RP11-333E13.4, RDH16, ACYP2, SLC35F4, ADCY1, RPH3A, RAD9B, C2orf81
